Organism: Homo sapiens
Source: GenCC gene-disease validity submissions

Genes (1):
- C1QTNF5 (C1q and TNF related 5): strong (autosomal dominant, Labcorp Genetics (formerly Invitae)) PMID:12944416 PMID:21349921; supportive (autosomal dominant, Orphanet) PMID:12944416; definitive (autosomal dominant, G2P) PMID:12944416

Disease: late-onset retinal degeneration
Identifier: MONDO:0011579
